Organism: Homo sapiens
Source: Harmonizome dataset Pathway Commons Protein-Protein Interactions
Set type: interacting protein
Association: protein-protein associations from low-throughput or high-throughput protein-protein interaction data
Measurement: association by data aggregation

Genes (430):
ABCA1, ABCA9, ABCB1, ABRA, ACACA, ACACB, ACTC1, ACTL6A, ADAMTS20, ADNP, AGK, AGPAT1, AHNAK, AHNAK2, AIFM2, AJAP1, ALPK3, ANLN, AP4B1, ARFGAP1, ARG1, ARID4B, ARID5B, ARK2N, ATM,
ATP5F1C, ATP5PO, ATP6V1D, AUTS2, BAHCC1, BAZ1B, BAZ2A, BCAS2, BCOR, BCORL1, BCR, BICRA, BMI1, BPTF, BRD10, BRD2, BRWD1, BUB1, C4A, CACNA1G, CALCOCO2, CALD1, CAND1, CAVIN3, CBFA2T2,
CBFA2T3, CBFB, CBX1, CBX2, CBX3, CBX4, CBX6, CBX8, CCDC59, CCM2L, CCNL1, CCNL2, CDC26, CDC42EP1, CDC5L, CDK11A, CDK11B, CDK5RAP2, CDV3, CENPV, CEP170, CEP55, CFAP91, CFL1, CHAF1B,
CHD4, CKAP4, CLEC11A, CLSTN1, CNOT11, CNOT4, CNTN5, COIL, CPSF2, CROCC, CSF1, CSMD2, CSNK2A1, CSNK2A2, CSNK2B, CTBP1, CTR9, CYBA, CYP2U1, DACT1, DCAF7, DDX24, DDX47, DDX51, DEK,
DENND3, DENND6B, DFFB, DHX58, DIP2B, DIRAS2, DNAH8, DNAJB12, DPM1, DUSP15, DYNC1LI1, DYNLRB1, E2F6, EFCAB14, EHHADH, EIF3B, EIF3J, ELFN1, EP400, EPC1, ERBIN, ERP44, ETV3, ETV6, EXOSC1,
FAF2, FAM117B, FANCM, FASTKD1, FBRS, FBRSL1, FERMT3, FLNA, FN1, FOSL2, FOXC2, FRMD6, FRMPD4, FZD10, FZR1, GABPB1, GABRR1, GEMIN5, GFPT1, GPATCH2, GPC4, GPR158, GSK3B, GTF3C4, GTPBP4,
H1-1, H2AC4, H2AZ1, H2BC14, H3-3A, H4C6, HADHA, HADHB, HAGHL, HCFC2, HDAC2, HECTD1, HIRA, HIRIP3, HK1, HNRNPC, HOXA10, HOXB5, HSD17B4, HSPB1, IGF2BP2, IL16, IL1B, IMMT, INSM1,
ITGAL, JUN, KALRN, KANK2, KARS1, KCNG3, KDM2B, KIAA0319, KIF12, KIF20B, KLF10, KMT2A, L3MBTL2, LBX2, LCN12, LDB1, LGALS1, LGALS7B, LIMS1, LOX, LRP1B, LUZP1, LYL1, MAGEB10, MAGI1,
MAP1A, MAP3K1, MAP3K5, MAP3K7, MAP7D1, MAST4, MATN4, MAX, MBD3, MCF2L2, MCM4, MCTP2, MED12L, MFHAS1, MGA, MIB1, MIDEAS, MRGBP, MRPL14, MRTFA, MTRF1, MUC3A, MUC5AC, MYC, MYCN,
MYO18A, MYO1D, NAIP, NAV3, NCOR1, NCOR2, NFIL3, NKAP, NKAPD1, NOLC1, NOMO2, NPC1L1, NPR1, NPTX2, NRDC, NRP1, NUP98, OBSCN, OPHN1, OTUD4, PADI2, PALD1, PBRM1, PCBP2, PCGF1,
PCGF2, PCGF3, PCGF5, PCGF6, PDHA2, PDLIM4, PDS5B, PFDN2, PGD, PHC1, PHC2, PHC3, PHF20, PHF6, PIP4K2A, PIP4K2B, PIP4K2C, PITX2, PKM, PLA2G4A, PLEKHH1, PLOD2, PLRG1, PML, PNN,
POLG, POLR3A, POP4, PPA2, PPIP5K2, PPP2R3B, PREX2, PRG4, PRKAR1B, PRMT1, PRPF19, PRR11, PRRC2A, PRRC2C, PSMA3, PSMC1, PSMD2, PTBP1, QPCTL, RAB11FIP5, RAD50, RAG1, RALGAPA1, RBFA, RBFOX2,
RBM10, RBM39, RFX7, RIMS2, RING1, RNF111, RNF2, RPL26L1, RPP30, RPRD2, RPS16, RPS2, RPS21, RPS27L, RRM1, RRP1B, RSF1, RUNX1, RUNX1T1, RUNX2, RUVBL1, RYBP, SACS, SAMD9L, SAP18,
SAP30, SAP30BP, SBNO2, SDAD1, SDC2, SDF4, SDHA, SEC11C, SERPINH1, SETX, SGO2, SH3RF1, SHANK2, SHE, SIPA1L3, SKIL, SKP1, SLC25A10, SMAD2, SMAD4, SMARCA2, SMARCA4, SMARCA5, SMARCE1, SMC6,
SMTN, SMYD4, SNRPD2, SNRPF, SNX19, SPATA31H1, SQOR, SQSTM1, SRRM1, SSBP2, SSBP3, SSBP4, SSRP1, ST6GALNAC6, SUCLG1, SUCLG2, SUPT16H, SYNE1, TAF2, TAL1, TBL2, TCF12, TCF4, TCOF1, TDG,
TDP1, TENM2, TEX2, TFDP1, THRAP3, TMEM131L, TMPRSS11A, TNFRSF18, TNPO1, TNR, TNS2, TPH1, TPP1, TRABD2A, TRAK1, TRAP1, TRIM33, TRPM1, TRRAP, TUBA4A, TUBB3, TUBB6, TUFM, TXN, UBA1,
UBA52, UBC, UBTF, UQCRFS1, USP10, USP11, USP36, USP48, USP7, WDFY3, WDR5, WIPF1, XKRX, XYLT1, YEATS4, YY1, ZBTB18, ZBTB40, ZC3H18, ZC3H7B, ZFHX3, ZFP42, ZNF106, ZNF354B, ZNF541,
ZNF586, ZNF687, ZNF703, ZNF740, ZZEF1

Set: YAF2
YY1 associated factor 2. The protein encoded by this gene interacts with YY1, a zinc finger protein involved in negative regulation of muscle-restricted genes. This gene product itself contains a single N-terminal C2-X10-C2 zinc finger, and in contrast to YY1, is up-regulated during myogenic differentiation. It also facilitates proteolytic cleavage of YY1 by the calcium- activated protease, m-calpain, suggesting a mechanism by which this protein antagonizes the negative effect of YY1. Multiple alternatively spliced transcript variants have been found for this gene. [provided by RefSeq, Jul 2010] (NCBI Entrez Gene Database, 10138)
Link: http://www.ncbi.nlm.nih.gov/gene/10138
